# Ritscher-Schinzel syndrome 2

Organism: Caenorhabditis elegans
Source: Alliance of Genome Resources disease annotations
Evidence codes: IEA electronic annotation

A Ritscher-Schinzel syndrome that has material basis in mutation in the CCDC22 gene on chromosome Xp11.

Associated genes (1):
- R08E3.3 (CCDC22 N-terminal domain-containing protein): implicated via orthology, IEA based on CCDC22 (Hsa)

Identifier: DOID:0060572
Synonyms: CCDC22-RELATED CONDITION; RTSC2
Parent terms: is a Ritscher-Schinzel syndrome; is a X-linked recessive disease; is a intellectual disability
